Organism: Homo sapiens
Source: miEAA, NPInter mature

microRNAs (11):
hsa-miR-216a-3p, hsa-miR-181b-5p, hsa-miR-181c-3p, hsa-miR-101-3p, hsa-miR-181a-3p, hsa-miR-27b-3p, hsa-miR-3681-3p, hsa-miR-181d-5p, hsa-miR-128-3p, hsa-miR-27a-3p, hsa-miR-4262

microRNA set: SOWAHA
